NAC070 binding targets (part 2 of 2)
Arabidopsis thaliana, Plant Cistrome DAP-seq (O'Malley et al. 2016)

Family: NAC
Product: NAC domain containing protein 70
GEO sample: GSM1925560
Assay: DAP-seq on PCR-amplified, unmethylated leaf genomic DNA
Peaks: 14079
Target rule: peak summit from 1,000 bp upstream to 200 bp downstream of the gene start

Genes with a peak near their start, continued:
AT4G04260, AT4G04340, AT4G04360, AT4G04404, AT4G04730, AT4G04957, AT4G04972, AT4G04980, AT4G05240, AT4G05260, AT4G05265, AT4G05270, AT4G05310, AT4G05380, AT4G05430, AT4G05494, AT4G05497, AT4G05540, AT4G07670, AT4G08160, AT4G08280, AT4G08310, AT4G08351, AT4G08360, AT4G08530,
AT4G08555, AT4G08640, AT4G08730, AT4G08740, AT4G08760, AT4G08910, AT4G09070, AT4G09100, AT4G09120, AT4G09130, AT4G09300, AT4G09432, AT4G09440, AT4G09630, AT4G09647, AT4G09690, AT4G09940, AT4G09970, AT4G10010, AT4G10290, AT4G10330, AT4G10370, AT4G10430, AT4G10507, AT4G10510,
AT4G10596, AT4G10820, AT4G10925, AT4G11560, AT4G11570, AT4G11580, AT4G11590, AT4G11680, AT4G11690, AT4G11700, AT4G11910, AT4G12065, AT4G12115, AT4G12170, AT4G12190, AT4G12600, AT4G12731, AT4G12735, AT4G12750, AT4G12940, AT4G13190, AT4G13200, AT4G13210, AT4G13220, AT4G13550,
AT4G13620, AT4G13680, AT4G13710, AT4G13840, AT4G13918, AT4G14190, AT4G14225, AT4G14226, AT4G14530, AT4G14600, AT4G14615, AT4G14780, AT4G14990, AT4G15040, AT4G15050, AT4G15810, AT4G15820, AT4G15970, AT4G16030, AT4G16050, AT4G16180, AT4G16190, AT4G16230, AT4G16235, AT4G16355,
AT4G16380, AT4G16410, AT4G16490, AT4G16610, AT4G16720, AT4G16745, AT4G16790, AT4G16920, AT4G16930, AT4G17000, AT4G17080, AT4G17210, AT4G17260, AT4G17270, AT4G17560, AT4G17565, AT4G17650, AT4G17660, AT4G17700, AT4G17713, AT4G17780, AT4G17990, AT4G18080, AT4G18090, AT4G18100,
AT4G18180, AT4G18230, AT4G18450, AT4G18490, AT4G18501, AT4G18540, AT4G18900, AT4G19006, AT4G19360, AT4G19370, AT4G19420, AT4G19440, AT4G19570, AT4G19720, AT4G19820, AT4G19830, AT4G20095, AT4G20100, AT4G20190, AT4G20200, AT4G20250, AT4G20290, AT4G20420, AT4G20430, AT4G20720,
AT4G20820, AT4G20860, AT4G21215, AT4G21240, AT4G21250, AT4G21260, AT4G21300, AT4G21366, AT4G21700, AT4G21705, AT4G21770, AT4G21780, AT4G22110, AT4G22160, AT4G22240, AT4G22250, AT4G22265, AT4G22320, AT4G22470, AT4G22517, AT4G22560, AT4G22592, AT4G22754, AT4G22758, AT4G22840,
AT4G22850, AT4G23330, AT4G23460, AT4G23470, AT4G23510, AT4G23580, AT4G23780, AT4G23900, AT4G24025, AT4G24030, AT4G24050, AT4G24070, AT4G24110, AT4G24231, AT4G24420, AT4G24430, AT4G25070, AT4G25180, AT4G25290, AT4G25580, AT4G25740, AT4G25770, AT4G25780, AT4G25845, AT4G25890,
AT4G25900, AT4G26055, AT4G26095, AT4G26310, AT4G26350, AT4G26370, AT4G26375, AT4G26380, AT4G26460, AT4G26580, AT4G26582, AT4G26790, AT4G26830, AT4G26880, AT4G27595, AT4G27875, AT4G27880, AT4G27900, AT4G28030, AT4G28140, AT4G28150, AT4G28160, AT4G28200, AT4G28290, AT4G28330,
AT4G28370, AT4G28380, AT4G28405, AT4G28430, AT4G28450, AT4G28460, AT4G28480, AT4G28790, AT4G29030, AT4G29110, AT4G29250, AT4G29420, AT4G29450, AT4G29630, AT4G29710, AT4G29905, AT4G30020, AT4G30030, AT4G30040, AT4G30050, AT4G30240, AT4G30260, AT4G30310, AT4G30330, AT4G30350,
AT4G30650, AT4G30662, AT4G30872, AT4G31010, AT4G31070, AT4G31170, AT4G31200, AT4G31250, AT4G31265, AT4G31330, AT4G31460, AT4G31570, AT4G31615, AT4G31620, AT4G31660, AT4G31810, AT4G32020, AT4G32080, AT4G32140, AT4G32440, AT4G32785, AT4G32790, AT4G32800, AT4G32820, AT4G32924,
AT4G32930, AT4G32970, AT4G33040, AT4G33150, AT4G33170, AT4G33280, AT4G33400, AT4G33490, AT4G33540, AT4G33560, AT4G33610, AT4G33900, AT4G33920, AT4G33970, AT4G34170, AT4G34215, AT4G34220, AT4G34320, AT4G34330, AT4G34360, AT4G34560, AT4G34730, AT4G34780, AT4G34800, AT4G34930,
AT4G34950, AT4G35025, AT4G35030, AT4G35510, AT4G35670, AT4G35985, AT4G36120, AT4G36130, AT4G36170, AT4G36180, AT4G36190, AT4G36420, AT4G36560, AT4G36580, AT4G36610, AT4G36790, AT4G36791, AT4G36808, AT4G36860, AT4G36945, AT4G36988, AT4G37022, AT4G37080, AT4G37170, AT4G37175,
AT4G37295, AT4G37409, AT4G37510, AT4G37710, AT4G37820, AT4G37860, AT4G38050, AT4G38052, AT4G38100, AT4G38350, AT4G38552, AT4G38560, AT4G38640, AT4G38650, AT4G38825, AT4G38840, AT4G38870, AT4G39020, AT4G39050, AT4G39110, AT4G39290, AT4G39300, AT4G39345, AT4G39360, AT4G39530,
AT4G39670, AT4G39700, AT4G39838, AT4G39840, AT4G39952, AT4G40000, AT4G40065, AT4G40070, AT4G40085, AT5G01030, AT5G01070, AT5G01120, AT5G01215, AT5G01260, AT5G01320, AT5G01460, AT5G01734, AT5G01740, AT5G01881, AT5G01890, AT5G02000, AT5G02090, AT5G02170, AT5G02385, AT5G02460,
AT5G02830, AT5G02960, AT5G02970, AT5G02980, AT5G03350, AT5G03360, AT5G03450, AT5G03452, AT5G03580, AT5G03590, AT5G03668, AT5G03810, AT5G03820, AT5G03830, AT5G03900, AT5G03930, AT5G04000, AT5G04010, AT5G04267, AT5G04480, AT5G04710, AT5G04730, AT5G04910, AT5G04980, AT5G05020,
AT5G05230, AT5G05370, AT5G05657, AT5G05750, AT5G05880, AT5G05900, AT5G05910, AT5G05945, AT5G06010, AT5G06190, AT5G06450, AT5G06790, AT5G06930, AT5G07090, AT5G07135, AT5G07340, AT5G07600, AT5G07610, AT5G07810, AT5G08090, AT5G08110, AT5G08250, AT5G08340, AT5G08390, AT5G09280,
AT5G09290, AT5G09430, AT5G09480, AT5G09560, AT5G09770, AT5G09820, AT5G09840, AT5G09850, AT5G10210, AT5G10570, AT5G10620, AT5G10660, AT5G10690, AT5G10695, AT5G10740, AT5G10770, AT5G10820, AT5G10830, AT5G11027, AT5G11325, AT5G11480, AT5G11490, AT5G11660, AT5G11820, AT5G11830,
AT5G11930, AT5G11960, AT5G11990, AT5G12100, AT5G12110, AT5G12236, AT5G12280, AT5G12300, AT5G13070, AT5G13340, AT5G13350, AT5G13380, AT5G13440, AT5G13845, AT5G13880, AT5G14011, AT5G14470, AT5G14510, AT5G14520, AT5G14550, AT5G14560, AT5G14602, AT5G14610, AT5G14690, AT5G14700,
AT5G14890, AT5G14990, AT5G14995, AT5G15050, AT5G15570, AT5G15690, AT5G15750, AT5G16090, AT5G16285, AT5G16286, AT5G16300, AT5G16360, AT5G16420, AT5G16810, AT5G16870, AT5G16880, AT5G17090, AT5G17250, AT5G17262, AT5G17350, AT5G17360, AT5G17380, AT5G17650, AT5G17730, AT5G17830,
AT5G17847, AT5G17850, AT5G17980, AT5G18030, AT5G18090, AT5G18160, AT5G18220, AT5G18362, AT5G18420, AT5G18755, AT5G18780, AT5G18850, AT5G18910, AT5G18920, AT5G18970, AT5G19150, AT5G19440, AT5G19473, AT5G19670, AT5G19850, AT5G19860, AT5G19880, AT5G20080, AT5G20160, AT5G20260,
AT5G20310, AT5G20440, AT5G20600, AT5G20610, AT5G20660, AT5G20870, AT5G20885, AT5G22190, AT5G22210, AT5G22545, AT5G22660, AT5G22788, AT5G22791, AT5G22850, AT5G23170, AT5G23180, AT5G23280, AT5G23390, AT5G23490, AT5G23535, AT5G23550, AT5G23710, AT5G24000, AT5G24010, AT5G24040,
AT5G24080, AT5G24316, AT5G24390, AT5G24510, AT5G24810, AT5G24820, AT5G24870, AT5G24879, AT5G24880, AT5G24940, AT5G25040, AT5G25050, AT5G25102, AT5G25170, AT5G25320, AT5G25330, AT5G25340, AT5G25420, AT5G25430, AT5G25470, AT5G25475, AT5G25550, AT5G25560, AT5G25840, AT5G25920,
AT5G25930, AT5G26080, AT5G26100, AT5G26114, AT5G26130, AT5G26250, AT5G26300, AT5G26330, AT5G26640, AT5G26670, AT5G26731, AT5G26740, AT5G27010, AT5G27220, AT5G27310, AT5G27550, AT5G27560, AT5G27850, AT5G27920, AT5G27945, AT5G28010, AT5G28190, AT5G28237, AT5G28300, AT5G28320,
AT5G32470, AT5G33370, AT5G33421, AT5G35050, AT5G35160, AT5G35610, AT5G35631, AT5G35640, AT5G35660, AT5G35730, AT5G35740, AT5G35760, AT5G35950, AT5G36080, AT5G36190, AT5G36240, AT5G36260, AT5G36280, AT5G37000, AT5G37050, AT5G37140, AT5G37160, AT5G37200, AT5G37210, AT5G37220,
AT5G37310, AT5G37320, AT5G37420, AT5G37430, AT5G37540, AT5G37860, AT5G37920, AT5G38000, AT5G38130, AT5G38250, AT5G38270, AT5G38386, AT5G38390, AT5G38396, AT5G38490, AT5G38500, AT5G38550, AT5G38570, AT5G38700, AT5G38720, AT5G38850, AT5G39010, AT5G39230, AT5G39380, AT5G39390,
AT5G39430, AT5G39450, AT5G39480, AT5G39580, AT5G39581, AT5G39940, AT5G40040, AT5G40140, AT5G40180, AT5G40400, AT5G40470, AT5G40640, AT5G40690, AT5G40720, AT5G40880, AT5G40960, AT5G40970, AT5G41110, AT5G41170, AT5G41250, AT5G41550, AT5G41750, AT5G41765, AT5G41774, AT5G41780,
AT5G42010, AT5G42050, AT5G42203, AT5G42210, AT5G42223, AT5G42490, AT5G42510, AT5G42570, AT5G42850, AT5G42895, AT5G43020, AT5G43390, AT5G43400, AT5G43440, AT5G43450, AT5G43455, AT5G43460, AT5G43520, AT5G43560, AT5G44065, AT5G44300, AT5G44345, AT5G44360, AT5G44375, AT5G44380,
AT5G44390, AT5G44400, AT5G44440, AT5G44450, AT5G44540, AT5G44550, AT5G44562, AT5G44770, AT5G44950, AT5G44960, AT5G44990, AT5G45020, AT5G45440, AT5G45573, AT5G45630, AT5G45745, AT5G45990, AT5G46105, AT5G46270, AT5G46460, AT5G46490, AT5G46510, AT5G46530, AT5G46640, AT5G46710,
AT5G46820, AT5G46920, AT5G47000, AT5G47190, AT5G47306, AT5G47440, AT5G47590, AT5G48205, AT5G48210, AT5G48310, AT5G48370, AT5G48385, AT5G48440, AT5G48500, AT5G48510, AT5G48560, AT5G48690, AT5G48710, AT5G48730, AT5G48750, AT5G48940, AT5G49060, AT5G49170, AT5G49280, AT5G49320,
AT5G49350, AT5G49640, AT5G49690, AT5G49900, AT5G50230, AT5G50290, AT5G50340, AT5G50500, AT5G51110, AT5G51260, AT5G51470, AT5G51840, AT5G51890, AT5G51920, AT5G52180, AT5G52270, AT5G52330, AT5G52390, AT5G52410, AT5G52420, AT5G52480, AT5G52490, AT5G52680, AT5G52700, AT5G52780,
AT5G52990, AT5G53020, AT5G53050, AT5G53100, AT5G53380, AT5G53490, AT5G53635, AT5G53640, AT5G53650, AT5G53700, AT5G53770, AT5G53880, AT5G53960, AT5G54010, AT5G54030, AT5G54130, AT5G54365, AT5G54370, AT5G54375, AT5G54460, AT5G54630, AT5G54760, AT5G54820, AT5G54850, AT5G54855,
AT5G54930, AT5G54940, AT5G55050, AT5G55055, AT5G55060, AT5G55110, AT5G55150, AT5G55350, AT5G55460, AT5G55520, AT5G55530, AT5G55830, AT5G55840, AT5G55893, AT5G55950, AT5G55980, AT5G56040, AT5G56120, AT5G56368, AT5G56400, AT5G56452, AT5G56520, AT5G56530, AT5G56560, AT5G56690,
AT5G56820, AT5G56890, AT5G57060, AT5G57080, AT5G57270, AT5G57345, AT5G57410, AT5G57510, AT5G57700, AT5G57730, AT5G57760, AT5G57820, AT5G57860, AT5G57887, AT5G57960, AT5G57970, AT5G58000, AT5G58110, AT5G58120, AT5G58300, AT5G58390, AT5G58412, AT5G58720, AT5G58740, AT5G58750,
AT5G58980, AT5G58990, AT5G59050, AT5G59055, AT5G59060, AT5G59070, AT5G59250, AT5G59540, AT5G59960, AT5G60060, AT5G60070, AT5G60080, AT5G60250, AT5G60310, AT5G60320, AT5G60330, AT5G60335, AT5G60520, AT5G60530, AT5G60610, AT5G60615, AT5G60650, AT5G60710, AT5G60805, AT5G61090,
AT5G61110, AT5G61180, AT5G61200, AT5G61340, AT5G61510, AT5G61550, AT5G61880, AT5G61890, AT5G62150, AT5G62300, AT5G62340, AT5G62420, AT5G62580, AT5G62780, AT5G62840, AT5G62900, AT5G62970, AT5G63690, AT5G64010, AT5G64030, AT5G64090, AT5G64110, AT5G64220, AT5G64230, AT5G64450,
AT5G64460, AT5G64500, AT5G64640, AT5G64780, AT5G64855, AT5G64910, AT5G65000, AT5G65005, AT5G65030, AT5G65130, AT5G65180, AT5G65290, AT5G65305, AT5G65320, AT5G65687, AT5G65820, AT5G65910, AT5G65920, AT5G66050, AT5G66070, AT5G66150, AT5G66180, AT5G66390, AT5G66540, AT5G66790,
AT5G67040, AT5G67140, AT5G67200, AT5G67220, AT5G67340, AT5G67410, AT5G67455, AT5G67540, AT5G67630, AT5G67640, ATAB2, ATAN11, ATAUX2-11, ATB' BETA, ATBRXL2, ATCHX5, ATDUF1, ATG18B, ATHB13, ATHSRP54A, AtIPCS3, ATK1, ATK3, ATL1F, ATL43,
ATL63, ATL9, ATLIG4, ATMAP65-6, AtMT4a, ATOEP16-4, ATPMEPCRD, AtPOT1a, ATRER1A, ATRER1C1, AtRZ-1b, ATSRL1, ATTPPA, ATUBC2-1, AUR1, AUR3, AZI1, B160, BAG1, BAG2, BAM3, BAM4, BAM5, BAM6, BAP2,
BAS, BAS1, BASL, BAT1, BAT5, BBD1, BBX10, BBX9, BCS1, BG3, BG5, BGAL12, BGAL16, BGAL17, BGAL8, BGAL9, BGLU1, BGLU46, BHLH100, BHLH101, BHLH32, BIG, BIGYIN, BIP3, BIR6,
BLH11, BLH3, BLH5, BLT, BME3, BON1, BON2, BOR5, BPC6, BPS1, BPS3, BRH1, BRIZ1, BSK3, BSK8, BT1, BUB3.1, BUB3.2, BUBR1, BXL2, BZIP49, bZIP6, bZIP68, C/VIF1, C2,
CA2, CAL, CAM3, CAM6, CAN, CAO, CARA, CASP1, CASP4, CASP5, CAT4, CAT9, CAX1, CAX6, CB5-C, CBF2, CBL, CBL3, CBL7, CBL8, CBSX3, CCD8, CCH, CCL, CDC25,
CDG1, CDKB2;1, CDKC;1, CDPK2, CDS5, CDSP32, CEL5, CEN2, CEP3, CER7, CERK1, CESA4, CESA9, CF9, CHI, ChiC, CHLM, CHR34, CHX21, CHX24, CHX3, CHX6A, CID12, CID4, CID6,
CID7, CID9, CIP1, CIP4, CIPK17, CIPK18, CIPK19, CIPK26, CIPK3, CKB3, ckl12, CKL6, CKS, CLE1, CLE10, CLE12, CLE16, CLE18, CLE20, CLE22, CLE9, CLL1, CLPR4, CML30, CML43,
CNGC15, CNGC16, CNGC7, COBL10, COBL11, COBL6, COPT5, CP12-2, cpHsc70-2, CPK14, CPK16, CPK20, CPK22, CPK24, CPK25, CPK26, CPK29, CPK31, CPK5, CPL2, CPL5, CPNIFS, cPT5, CRD1, CRF12,
CRF5, CRF6, CRF8, CRK11, CRK12, CRK13, CRK14, CRK15, CRK16, CRK26, CRK27, CRK30, CRK31, CRK36, CRK40, CRK7, CRK8, CRL, CRR28, CRR4, CRR6, CRT1b, CRTISO, CRY2, CSD3,
CSI1, CSLB01, CSLB02, CSLB03, CTL2, CUL3B, CXE18, CXE20, CXXS2, CYC1BAT, CYCA3;3, CYCD5;1, CYCD7;1, cycp3;1, CYCP4;3, CYL1, CYP702A3, CYP704A1, CYP704B1, CYP705A12, CYP705A2, CYP705A22, CYP706A3, CYP706A7, CYP707A2,
CYP709B2, CYP710A1, CYP710A3, CYP718, CYP71A13, CYP71A25, CYP71B13, CYP71B2, CYP71B23, CYP71B34, CYP71B38, CYP71B9, CYP76C2, CYP76G1, CYP78A6, CYP83B1, CYP86A2, CYP86C1, CYP86C2, CYP86C3, CYP88A3, CYP89A2, CYP89A6, CYP89A7, CYP89A9,
CYP94D2, CYP96A1, CYP96A11, CYP96A14P, CYP96A2, CYP96A4, CYP96A5, CYSA, CYSB, CYTC6A, DAA1, DAD2, DAN1, DAR2, DAR7, DAZ1, DAZ2, DBE1, DBP1, DBR1, DCAF1, DCL4, DCP1, DEG3, DEG9,
DEP, DG1, DGAT3, DGK3, DGS1, DHAR2, DIN10, DIN9, DIR6, DJ1A, DL1, DL3, DLAH, DOF2, DOF4.3, DOF4.7, DOR, DOX1, DPB, DPD1, DREB19, DREB2C, DRH1, DRP4A, DRP4C,
DRP5A, DRT101, DRT112, DSS1(V), DUO3, DUR, DVL21, DWA2, DWA3, DXPS1, DYT1, DYW1, E13L3, EBS3, EC1.2, EC1.3, ECA4, ECH2, ECT8, EDA12, EDA24, EDA30, EDA31, EDA35, EDA36,
EDD1, EIF4A1, eIF6B, EIR1, ELF5A-3, ELP6, emb1027, EMB1270, emb1273, emb1473, EMB175, EMB1865, emb1997, EMB2083, EMB2217, EMB2271, emb2394, EMB2423, emb2731, EMB2758, EMB2766, EMB3006, EMB3111, EMB3123, EMB3137,
EMB93, EMF1, EML3, ENDO5, ENO1, ENODL14, ENODL16, ENODL18, ENODL20, ENODL3, ENODL4, ENODL6, EPC1, EPR1, ERCC1, ERD7, ERF1-3, ERF2, ERF71, ERF8, ERH3, ERL1, ERL2, ERO1, ESK1,
ESP, ETG1, EXO70A2, EXO70C2, EXO70D1, EXO70G2, EXO70H1, EXPA10, EXPA11, EXPA12, EXPA14, EXPA4, EXPA5, EXPA6, EXPB2, F8H, FAB1B, FAB1C, FACT, FAD5, FAP1, FAP3, FBA8, FBD1, FDM3,
FEZ, FH3, FHY1, FIM1, FIP2, FKBP13, FLA12, FLA17, FLA9, FLS2, FLS5, FNR1, FRA1, FRD3, FRO4, FRO8, FRS12, FRS7, FRS8, FTA, ftsh10, FUC1, FUM2, FUS12, FUT11,
FY, G18F, G3Pp2, G3Pp3, G4, GAD5, GAE3, GALS1, GALS2, GAMT1, GASA2, GASA6, GATA1, GATA12, GATA14, GATA16, GATA19, GATA23, GATA9, GATB, GATL3, GAUT10, GAUT14, GAUT2, GCL2,
GDC1, GDPD2, GDU2, GER1, GEX1, GEX3, GFAT, GGH3, GGPS2, GH9A1, GH9B15, GH9B16, GH9B6, GIF3, GL2, GlcNAc1pUT2, GLE1, GLIP1, GLN1.3, GLN1;4, GLP10, GLP4, GLR2.4, GLR2.8, GLR3.4,
GLTP1, GLTP2, GLX2-4, GLYI8, GME, GNA1, GNL1, GolS4, GPAT1, GPAT5, GPAT9, GPCR, GPX2, GR-RBP5, GRH1, GRL, GRP-3, GRP19, GRP2B, GRP4, GRP5, GRXS13, GSL04, GSL09, GSNAP,
GSTF12, GSTF4, GSTF7, GSTU14, GSTU18, GSTU2, GSTU22, GSTU25, GSTU7, GT72B1, GTE2, GTE3, GTR1, GulLO5, GulLO6, GulLO7, GUS2, GUT15, GXM3, HA7, HA8, HAC12, HAI1, HB-12, HB16,
HB2, HB30, HCD1, HCEF1, HCF173, HDA18, HDA2, HDG7, HDH, HDR, HDS, HEMA2, HEMA3, hemf2, HGL1, HGO, HIR1, HIR2, HIS1-3, HIS4, HLS1, HMA2, HMGB3, HMT-1, HO4,
HOG1, HOL2, HON4, HOS3-1, HRD, HSBP, HSF4, HSFA3, HSFA7A, HSFB4, HSL1, HT1, HVA22J, HWS, IAA10, IAA18, IAA20, IAA29, IAA31, IAR4, IBH1, IBR5, ICK1, ICK5, IDA,
IDH-IV, IDH-V, IDH1, ILL5, ILR2, IMP4, IMPA-1, IMPA-5, INP1, iPGAM2, IPMI2, IPP2, IPT2, IQD10, IQD13, iqd17, IQD18, IQD19, iqd2, IQD23, IQD25, IQD26, IQD3, IQD31, iqd33,
IQD5, IRE, IRT3, IRX1, IRX14, IRX14-L, IRX15-L, IRX3, IRX6, ISA1, ISI1, ISU1, JAC1, JAZ3, JAZ8, KAC2, KCS10, KCS15, KCS19, KINESIN-13A, KIS, KLCR1, KLCR3, KOB1, KPL,
KRP6, KT1, KUP5, LAC17, LAC5, LAC7, LAG13, LAP3, LAS, LBD19, LCB1, LCBK1, LCR, LCR19, LCR2, LCR32, LCR37, LCR38, LCR54, LCR55, LCR56, LCR60, LCR76, LCV2, LEA14,
LEA18, LEA7, LEP, LGT5, LHCA2, LHCB2.3, LHCB3, LHCB5, LHT7, LHY, LIF2, LIN2, LIP1, LIS, LOG5, LON3, LON4, LOX1, LOX5, LPAT3, LPLAT2, LPPbeta, LpxB, LpxD2, LRE,
LRX1, LSF1, LSMT-L, LTL1, LTP5, LUL2, LUL4, MAC5B, MAMI, MAN1, MAP1B, MAP2B, MAP65-2, MAP65-8, MAP65-9, MAPKKK5, MBD10, MBD3, MBD4, MBD9, MBF1A, MC6, MC9, MCCA, MCM5,
MEA, MEB1, MEE23, MEE27, MEE48, MEE66, MEF14, MEF18, MES1, MES10, MES19, MGD1, MGP, MGP4, MHK, MIF3, MIOX2, MIR156h, MIR164a, MIR166d, MIR167a, MIR167c, MIR169h, MIR172d, MIR319a,
MIR393b, MIR397a, MIR398c, MIR399c, MIR416, MIR426, MIR777, MIR822, MIR827, MIR834, MIR847, MIR851, MIR866, MKK8, ML3, MLO13, MLP-300B, MMD1, mMDH1, MMH-1, MMZ1, MOP10, MORF4, MOS2, MP,
MPK1, MPK16, MPK17, MPK20, MPK5, MPK7, MRPL11, MS2, MSL5, MSL6, MSR1, MSRB8, MSS1, MST1, MTM1, MUB6, MYB115, MYB119, MYB120, MYB14, MYB16, MYB26, MYB46, MYB49, MYB77,
MYB83, MYB85, MYB88, MYB97, NAC003, NAC006, NAC010, NAC011, NAC032, NAC041, NAC042, NAC046, NAC050, NAC052, NAC053, NAC057, NAC058, NAC070, NAC073, NAC077, NAC083, NAC090, NAC094, NAC2, NACA3,
NACA5, NAF1, NAKR3, NAP, NAP7, NAPRT1, NAT7, NATA1, NCED9, NDB2, NdhT, NDL3, NDP1, Nek7, NF-YA2, NF-YA3, NF-YB3, NF-YB5, NF-YB8, NFD1, NFD3, NFD4, NFU5, NHL25, NHL3,
NHX6, NIA1, NIC2, NIC3, NIK1, NIMIN1, NIP2, NMT1, NOL, NPC4, NPR3, NRAMP2, NRAMP6, NRPB10, NRPB6B, NRPD1A, NRPD7, NRT1.7, NRT2.6, NSL1, NTL, NUDT11, NUDT8, NYC1, OEP16-3,
OEP6, OFP17, OFP3, OFP4, OFP8, OLEO2, OPR2, OPT2, OPT3, OPT5, ORP4B, OTP80, OTP86, OVA5, OZF1, OZF2, p24beta2, p24delta5, P5CS2, PAB1, PAD1, PAH1, PAHX, PAL1, PAM1,
PAO3, PAP1, PAP18, PAP22, PAP28, PAP6, PAP9, PARG2, PAS1, PAS2, PAT1, PBL1, PCAP1, PCK2, PCR11, PDE135, PDE247, PDE327, PDE345, PDH-E1 BETA, PDK1, PDLP1, PDLP7, PDLP8, PDV2,
PDX1.2, PE11, PELPK2, PEPC1, PER64, PERK11, PERK14, PERK4, PERK5, PERK7, PERK9, PEX11D, PFK6, PFK7, PGR7, PGSIP1, PGSIP3, PHB4, PHB5, PHE1, PHOT1, Phox4, PHS1, PHS2, PHT1;5,
PHT1;9, PHYC, PHYE, PI, PI4K GAMMA 1, PIF4, PIF7, PIMT1, PIMT2, PIPK11, PIR121, PIRL3, PIRL4, PIRL6, PKS1, PKS2, PKT4, PLA2-GAMMA, PLDALPHA3, PLDGAMMA3, PLIM2b, PLIM2c, PLL5, PLP8, PLSP1,
PLT2, PMDH2, PMT1, PMT2, PnsL1, PnsL2, POP2, PP2-A3, PP2-B1, PP2-B10, PP2C5, PPa3, PPa4, PPa5, PPR336, PQL3, PRA1.B3, PRA1.B4, PRA7, PRA8, PRB1, PRMT10, PRMT6, PRN, PROPEP5,
ProT3, PRP39-2, PRPL11, PRX52, PRXCA, PSAE-2, PSAH2, PSB28, PSD2, PSF2, PSK1, PSKR2, PSP, PTAC16, PTAC2, PTB3, PTEN1, PTR5, PUB12, PUB15, PUB17, PUM19, PUM21, PUM22, PUM24,
PUP6, PUR7, PUT1, PUX2, PUX3, PWD, PXY, PYD4, PYL2, PYL3, QQS, RAB1A, RAB28, RABA1g, RABA2c, RABC2A, RABG3B, RABG3d, RAC2, RAD5, RALF23, RALFL19, RALFL20, RALFL24, RALFL32,
RALFL5, RALFL7, RAN-1, RAN2, RANGAP1, RAP2.4, RAS1, RBE, RBL4, RBOHB, RCI2A, RD2, RDUF1, RECA3, REM1, REM22, RFC1, RFC3, RGF2, RGLG2, RGP3, RGS1, RGTA2, RHB1A, RHC1A,
RHL41, RHS16, RHS19, RIC3, RIC5, RID2, RIN1, RING1, RK1, RK3, RKD2, RKD4, RKP, RL5, RL6, RLK, RLM1, RLM3, RLP12, RLP15, RLP20, RLP21, RLP23, RLP3, RLP30,
RLP36, RLP40, RLP47, RLP54, RLP55, RLP7, RMR1, RNS3, ROC4, ROD1, ROP1, ROPGAP3, ROPGEF1, ROPGEF10, ROPGEF3, ROPGEF5, ROPGEF7, ROPGEF8, ROPGEF9, ROT3, RPB5E, RPC14, RPD1, RPH1, RPK1,
RPK2, RPL, RPL24A, RPN12b, RPN1B, RPS14, RPS2, RPS5, RPS6, RPT5B, RR16, RR17, RR18, RR20, RRA3, RRP41, RS31a, RTFL10, RTFL11, RTFL19, RTFL2, RTFL9, RTM2, RTM3, RUB1,
RUG3, RUS2, RUS6, RUXF, RWA1, SAH7, SAL2, SAMBA, SARA1A, SAT32, SAUR15, SAUR20, SAUR26, SAUR29, SBTI1.1, SCAMP4, SCE1, SCL33, SCP2, scpl20, scpl28, scpl29, scpl44, SCPL45, SCPL7,
SCRL13, SCRL14, SCRL2, SCRL20, SCRL23, SCRL27, SCY1, SDG16, SDG38, SDG40, SDH1-2, SDP1-LIKE, SEC, SEC15A, SEC22, SEN2, SERAT2;1, SGR2, SHH1, SHN1, SHOT1, SIM, SIP1, SIP4, SIS3,
SK10, SK13, SK19, SK21, SK42, SK5, SK6, SK7, SKIP1, SKIP3, SKIP5, SKOR, SKS1, sks14, sks18, SLAH1, SLK2, SLK3, SMAP2, smB, SMB, SmD3, SMO1-2, SMP1, SNC1,
SNI1, SNL1, SnRK1.3, SNRK2-8, SNRK2.9, SP1L5, SPDS3, SPK1, SPL2, SPL5, SPL7, SPP1, SPP2, SPPL1, SPPL2, SPPL5, SPR1, SPT, SQS2, SR, SR30, SRC2, SRF4, SRO1, SRO3,
SRP2, SRS, SS3, SS4, SSL1, SSR16, ST2A, STH, STM, STP4, STP6, SUC5, SUC6, SUC7, SUC9, SUMO1, SUT2, SUVR2, SVL4, SWEET12, SYD, SYP112, SYP52, SYP61, SYTB,
SYTD, TAF11b, TAF12, TAF14, TAF7, TAP38, TAPX, TAS3, TASIR-ARF, TAT3, TBL14, TBL19, TBL24, TBL3, TBL33, TBL43, TBP1, TCH2, TCH4, TDR1, TDX, TES, TET13, TET14, TET16,
TGA7, TGA9, TGG2, THA1, THAS1, THFS, THH1, THO1, Tic20-IV, Tic62, TIL, TIM10, TIM13, TIM17-1, TIM50, TLP3, TMN6, TO1, TOC33, TOC64-V, Toc90, TON1A, TOP1BETA, TPI, TPL,
TPPG, TPR12, TPR13, TPR8, TPS02, TPX1, TPX2, TRANS11, TRFL1, TRFL4, TRFL8, TRM14, TRM3, TRM30, TRM31, TRM34, TRM4, TRM6, TRM82, TRN2, TRP1, TRXF2, TRZ1, TSO1, TT8,
TTG2, TTL4, TTN8, TUA2, TUA4, TUB4, TUB6, TXND9, TY1, U1-70K, U1A, U2.2, U2.3, U49.1, U6-26, U6-29, UBA 2, UBC29, UBC30, UBC33, UBP18, UBP1B, UBP6, UBQ10, UBQ11,
UBQ12, UBQ9, UCC2, UCP2, UCP3, UGD1, UGD2, UGE1, UGE3, UGLYAH, UGP1, UGT71C2, UGT73B3, UGT73C2, UGT73C6, UGT74B1, UGT74D1, UGT76C1, UGT76D1, UGT85A1, UGT85A4, UGT89B1, UKL5, ULI3, UMAMIT27,
UMAMIT28, UMAMIT3, UMAMIT33, UMAMIT36, UMAMIT42, UNE12, UNE14, UNE17, UNE18, UNE5, UNE9, UPF3, UPI, UPS1, URH2, UTr7, UXS3, UXS5, VAB2, VAB3, VAG2, VAMP721, VAMP724, VAMP726, VAP27-1,
VAT1, VATG3, VCL1, VDD, VEL1, VIM5, VOZ2, VPS34, VPS45, VPS9B, VSR5, VSR6, VSR7, WAG1, WAK2, WAK3, WAK5, WAKL5, WDL1, WHY1, WIH3, WNK5, WOX11, WOX5, WPP1,
WR3, WRKY11, WRKY20, WRKY22, WRKY25, WRKY26, WRKY49, WRKY75, WRR4, XERICO, XIC, XIE, XIF, XIP1, XLG1, XLG2, XPB1, XRCC3, XTH10, XTH11, XTH17, XTH18, XTH19, XTR6, XXT4,
XYLT, XYP1, YKT61, YLMG1-2, YSL2, YUC4, YUC7, YUC8, ZF2, ZFP11, ZIP7, ZPR2
